Organism: Rattus norvegicus
Source: Gene Ontology annotations
Aspect: cellular component
Further genes annotated only to more specific terms: 452
Evidence codes: IEA electronic annotation; IMP mutant phenotype; ISO sequence orthology

Genes annotated directly (6):
- Brsk1 (BR serine/threonine kinase 1): located in, IMP (part of hippocampal neuron) PMID:25788287
- Brsk2 (BR serine/threonine kinase 2): located in, IMP (part of hippocampal neuron) PMID:25788287
- Calml3 (calmodulin-like 3): located in, IEA
- Git1 (GIT ArfGAP 1): located in, IEA
- Git2 (GIT ArfGAP 2): located in, IEA
- Kif5c (kinesin family member 5C): located in, IEA; ISO

GO term: distal axon
That part of an axon close to and including the growth cone or the axon terminus.
Identifier: GO:0150034
Synonyms: distal part of axon; distal part of the axon
Parent terms: is a cellular anatomical structure; part of axon
Child terms with annotated genes: growth cone (235); axon terminus (246)
